# p3 portion of the substantia nigra pars reticulata

Organism: Mus musculus
Source: Enrichr library Allen Brain Atlas
Set type: genes expressed above or below the brain average in a brain structure
Resource: http://www.brain-map.org/

Up-regulated or higher (301):
Rhebl1 Sema4d Magi3 Prrt4 Sun5 F13b Serping1 Mfng Cpne2 Nrp1 Luc7l Ttll3 Arr3 Dcaf10 Tmem100 Arl6 Pard6g Vash2 Wbp4 Enox2 Lsm2 Thoc1 Smad2 Tspan33 Sdc4
Mrc1 Tap2 Nfil3 Icos Pafah2 Cabyr Lum Chrm5 Mgp Duoxa1 Ppm1d Rnase13 Aspn Dhrs7c Sstr1 Antxr2 Cgn Otor Qpct Ccnd3 Zfp503 Nphp1 Sardh Lgals4 Klhl1
Hydin En1 Mtmr10 Serinc4 Chrnb3 Tpd52l1 Med31 Commd5 Sema4b C21ORF62 Gsdma Abca1 Arhgap45 Adh7 Alg9 Nup42 Gfap Fcgr2b Xcr1 Alox5ap Nudt1 G3bp1 Cln3 Spats2l Adamts1
Lyzl4 Kif18a P2rx3 Zbtb20 Slc10a1 Zswim1 Bace2 Aadac Ntn1 Blm Tlr6 Pabpc4l Rbm4b Pip Pik3c2a Kcng3 Itgb7 Slc16a10 Slc6a3 Spag1 Retsat Spem1 Matn1 Lmo2 Aldh1a1
Cav1 Pold2 Zdhhc13 Tdrd9 Igf2bp3 Igf2 Cep192 Ccnb1 Gstm4 Nr1i3 Efcab7 Hrh4 Kcne4 Lap3 Tmem132c Mylk Elovl3 Oma1 Cdk20 Adcy6 Vwa1 Icam4 Ppat Akr1b10 Zfyve19
Ccl19 Mthfd2 Sh3bp5 C6ORF211 Cripto Slc44a4 Trp53i13 Jarid2 Macrod1 Lamb2 Nfyc Lix1 Lck Aif1l Fcgrt Kcnd3 Wnt7b Unc119 Fgl2 Baiap2l1 Efcab5 Eaf2 Alg8 Mageh1 Eno4
Fam110c Dppa4 Foxr1 Ung Ntsr1 Opn1mw Tmem128 Prkab1 Piwil4 Lmo1 Zfp42 Styxl1 Stc2 Itgb6 Spon2 Trhr Shisa2 Slc13a3 Cd44 Cxcl13 Peli2 Spata4 Arsk Snai3 Lenep
Cwc15 Crip1 Tspo2 Zswim5 Fgf3 Myoc Rab7b Ucp2 Sbno2 Nek2 Pabpc4 Nsun4 Clptm1l Ddc Telo2 Insl5 Fbln1 Pnpla2 Ehf Mmp14 Thbs3 Il13ra1 Krt16 Fank1 Cpvl
Krt31 Isl2 Tnfrsf14 Alppl2 Cdca7 Il1rl1 Dusp19 Epx Emp3 Rhod Iapp Tor1b Habp2 Nrap Tgfb1i1 Sypl2 Agmat F2 Gjb5 Cd200r1 Itgbl1 Rgs1 Trim68 Tmem219 Htr3b
Cftr Gigyf2 Art4 Rab27a Trib3 Rnase4 Stab1 Ctss Gucy2c Crabp2 Cytip Mageb16 Capn9 Aldh1l2 Slc25a24 Cyp26a1 Muc13 Rab38 Aqp7 Terb1 Ace2 C1ORF228 Foxg1 Rnase10 Rag1
Htr6 Pou4f3 Ggt1 Aaas Vwde Nek5 Actl9 Spats1 Tnfrsf17 Rwdd2b Cd74 Ncoa4 Prmt7 Tiprl Lat Myl6b Dera Amhr2 Myl9 Ldoc1 Vil1 Itln1 Mcm5 Il1f10 Gpc4
Mbd3l1 Ifna4 Gk Ino80c Casq1 C10ORF10 C2cd3 Vwce Dpagt1 Popdc1 Tgfbr1 C6ORF120 Lair1 Zng1 Mindy3 Ube2g2 Creb3l3 Sycp1 Phospho2 Bik Rpap2 P2ry10 Magt1 Lmbr1l Abcb4
Reep3

Down-regulated or lower (300):
Meis2, Kcp, Tln2, Nup153, Foxj2, Ccndbp1, Pcsk2, Cdh7, Sec61g, Hoxa2, Lin7c, Mospd2, Rpl30, Nae1, Hcn4, Prok2, Rin3, Eml1, Itpr1, Utrn, Ltc4s, Cr1l, Crybg2, Snw1, Peg3,
Strap, Cdca8, Flna, Polh, Mllt6, C4ORF17, Syne1, Sorcs1, Pik3cb, Ubl4a, Dcaf12l2, CXORF65, Drc10, Rpl15, Chmp3, Dyrk1a, Kcnab1, Ntng1, Col27a1, Brip1, C15ORF41, Cpt1a, Tln1, Pak1, Ube3c,
Pde8a, Utp18, Mier3, Erg, Ankrd52, Dach1, Immt, Ube2c, Fos, Mgat2, Exd1, Plbd2, Stxbp5l, Gpr19, Pag1, Dync1h1, Gabpa, Kctd3, Hrh1, ZNF23, Tsen34, Wnk2, Tox, Bhlhe40, Dusp9,
Dgcr8, Trmt112, Hivep3, Dnmt3a, Apobr, C14ORF166, Usp9x, Setd2, Iglon5, Med18, Rasgrp2, C20ORF194, Cops3, Psmd13, Nhs, Kcnj2, Tmod3, Lypd6, Npb, Bltp3b, Rps27a, Zmynd15, Katnal2, Pink1, Cxxc4,
Qrich1, C12ORF65, Ssr2, Zfp687, Sod1, Msh6, Dhx32, Ubxn6, Apbb1, Smad1, Cyld, Slc43a3, Ndufa7, Fam124a, Sumo1, Arhgap44, Smarca4, Rhot1, Gstm2, Syt10, Bsdc1, Reln, Pitpnm3, Mid1, Farp1,
Rnf103, Ctnna2, Golga7b, B3gat3, Acin1, Rpl37a, Snapc2, Exoc1, Cntn3, Grid2ip, Tesk1, Tsga10, Grm6, Phc3, Bysl, Cep295nl, Adora3, Wnt16, Usp19, Mdga2, Sestd1, Krt82, Dync2li1, Tubgcp6, Krt84,
Dip2c, Grpel2, Ark2c, Ep300, Grm8, Alg6, Nup98, Rmnd5a, Sos2, Tmem25, B3gnt7, Fstl4, Rims2, Prpf18, Arhgef17, Spock1, C10ORF71, Eid2b, Rrm1, Sp4, Tmtc1, Smarcc2, Arhgap33, Grem1, Itfg2,
Trub1, Umodl1, Xrra1, Rbm15, Gucy1b1, Pdia6, Tsc22d1, Ddx6, Ppp1r10, Sqle, Susd2, Snn, Gcc1, Ipo9, Wdr33, Pla2g5, Chd2, Dnajb14, Ebf1, Bcl11a, Dusp4, ZNF799, Cpeb2, Ifit1, Map4k4,
Kctd20, Zfp804a, Trhde, Phb1, Agap1, Adnp, Sowahb, Ndufaf2, Gga3, Kif5c, Endou, Midn, Ptprh, Astn2, Irf4, LOC102288414, Rpl14, Acsl1, Ros1, Phf3, Mxd1, Mga, Rev3l, Tmem163, Rab12,
LOC728392, Khsrp, Kcnh7, Nanos2, Cldn9, Ift54, Fam193a, Vsig10l, Rtf1, Trp53, Fras1, Rbfox1, Nsdhl, Lnpep, Col15a1, Rps10, Psmd8, Slco1c1, Slc5a7, Caskin1, Zfp628, Zdhhc21, Arrb1, Rufy2, Myod1,
Laptm4b, Rtl5, Sik3, Metap1, Clcn1, Cacng5, Camk2d, Mier2, Lcn6, Kif7, Prpf38b, Pak1ip1, Zbtb4, Ppp1r15b, Taf11, Ralgapb, Ccdc92, Glg1, Yars2, Gnai3, Rhbdl3, Socs3, Evx1, Ints3, Pkd1,
Oas2, Mphosph10, LOC100506944, Avl9, Ube4b, Ms4a13, Otof, Penk, Ss18, Lig3, Mcm7, Tbx3, Adam17, Mtus2, Sdf4, Ptgfrn, Eif4a2, Tmem209, Khdrbs2, Fggy, Nat8l, Pcm1, Ccdc97, Thada, Galnt13
